# PD189890

Organism: Homo sapiens
Source: Probes & Drugs

Targets (4):
- CYP3A4 (cytochrome P450 family 3 subfamily A member 4): biochemical pActivity 5.9
- CYP2C9 (cytochrome P450 family 2 subfamily C member 9): biochemical pActivity 5.66
- SCN9A (sodium voltage-gated channel alpha subunit 9): biochemical pActivity 7.95; cellular pActivity 7.89
- SCN5A (sodium voltage-gated channel alpha subunit 5): biochemical pActivity 4.45; cellular pActivity 4.45
